Organism: Candida tropicalis MYA-3404
Source: Gene Ontology annotations
Aspect: biological process
Evidence codes: IEA electronic annotation

Genes annotated directly: acts upstream of or within, IEA (10):
- PLC1 (phosphatidylinositol phospholipase C)
- PKC1 (protein kinase C)
- CYR1 (adenylate cyclase)
- SST2 (GTPase-activating protein)
- CTRG_05655 (cornichon family protein)
- FAR1 (cyclin-dependent protein serine/threonine kinase inhibiting protein)
- CTRG_03129 (uncharacterized protein)
- ROM2 (Rho family guanine nucleotide exchange factor)
- IML1 (Iml1p)
- CDC24 (Rho family guanine nucleotide exchange factor)

Further genes annotated to more specific terms (108):
SGO1 RAS2 PBS2 CTRG_03964 CTRG_05289 DCK1 MEC3 DCP2 DFI1 RSR1 VPS21 IQG1 BEM3 RHO1 STE2 IRE1 CMP1 YPD1 MAD2 TEL1 SSK1 CTRG_04632 DDC1 CAG1 VPS34
RAC1 PTP3 PIKA SDS22 CEK1 BUD2 NIK1 TRX1 HSP90 BUD5 CTRG_03920 RHO3 CTRG_05775 SSK2 CRZ1 GIN1 CTRG_02403 CTRG_06238 MOH1 CDC42 SSU81 MDS3 CRL1 CTRG_04858 TEM1
YPT53 CHK1 IRA2 CTRG_04392 HAC1 CTRG_04268 RGA2 MPS1 CST20 RTG3 YPT72 SRR1 CTRG_02793 RAS1 YPT1 LTE1 GLC7 ARL3 BUB1 CKB2 CTRG_00616 RHO2 ARL1 SUR7 STT4
RAD9 CKA2 RCN1 BUB2 ARF1 ARF2 PHO84 CTRG_02445 MEC1 YPT31 CKB1 STE4 ERG251 CNB1 YPT52 HOG1 HST7 ARF3 YRB1 SLN1 SKN7 CSC25 STE18 INP51 SEC4
BEM2 SKO1 GSP1 DCK2 YPT7 RHB1 RAD53 SIT4

GO term: intracellular signal transduction
The process in which a signal is passed on to downstream components within the cell, which become activated themselves to further propagate the signal and finally trigger a change in the function or state of the cell.
Identifier: GO:0035556
Parent terms: is a signal transduction
Child terms with annotated genes: cell cycle checkpoint signaling (15); phosphorelay signal transduction system (9); osmosensory signaling pathway (3); intracellular receptor signaling pathway (1); endoplasmic reticulum unfolded protein response (3); stress-activated protein kinase signaling cascade (4); TOR signaling (4); mitochondria-nucleus signaling pathway (1); signal transduction in response to DNA damage (11); phosphatidylinositol-mediated signaling (8); intrinsic apoptotic signaling pathway (3); intracellular signaling cassette (60)
